pyruvate dehydrogenase (acetyl-transferring) activity
Aspergillus nidulans FGSC A4, Gene Ontology annotations

Catalysis of the reaction: N(6)-[(R)-lipoyl]-L-lysyl-[protein] + pyruvate + H+ = N(6)-[(R)-S(8)-acetyldihydrolipoyl]-L-lysyl-[protein] + CO2.

Identifier: GO:0004739
Synonyms: pyruvate dehydrogenase (lipoamide) activity
Parent terms: is a oxidoreductase activity, acting on the aldehyde or oxo group of donors, disulfide as acceptor
Aspect: molecular function
Evidence codes: IBA biological aspect of ancestor; IEA electronic annotation; IMP mutant phenotype

Genes annotated directly (3):
- ANIA_05162 (pyruvate dehydrogenase (acetyl-transferring) subunit E1 alpha pdhB): enables, IMP PMID:321417; IBA; IEA
- ANIA_06708 (dihydrolipoyllysine-residue acetyltransferase pdhA): enables, IMP PMID:321417
- ANIA_09403 (pyruvate dehydrogenase (acetyl-transferring) subunit E1 beta): enables, IMP PMID:7028719; IBA; IEA
